Organism: Caenorhabditis elegans
Source: Alliance of Genome Resources disease annotations
Evidence codes: IEA electronic annotation

Associated genes (1):
- rgef-1 (Ras guanyl-releasing protein 3): implicated via orthology, IEA based on RASGRP1 (Hsa)

Disease: immunodeficiency 64
A T cell, B cell, and NK cell deficiency characterized by variably decreased numbers of T cells, lesser deficiencies of B and NK cells, decreased phosphorylation of the extracellular-signal-regulated serine kinase ERK in T and B cells, and onset in early childhood of recurrent bacterial, viral, and fungal infections that has material basis in homozygous or compound heterozygous mutation in the RASGRP1 gene on chromosome 15q14.
Identifier: DOID:0111980
Synonyms: IMD64; immunodeficiency-64 with lymphoproliferation; RASGRP1-RELATED CONDITION
Parent terms: is a autosomal recessive disease; is a T cell, B cell, and NK cell deficiency
